ISG15
Homo sapiens, Harmonizome dataset Pathway Commons Protein-Protein Interactions

ISG15 ubiquitin-like modifier. The protein encoded by this gene is a ubiquitin-like protein that is conjugated to intracellular target proteins upon activation by interferon-alpha and interferon-beta. Several functions have been ascribed to the encoded protein, including chemotactic activity towards neutrophils, direction of ligated target proteins to intermediate filaments, cell-to-cell signaling, and antiviral activity during viral infections. While conjugates of this protein have been found to be noncovalently attached to intermediate filaments, this protein is sometimes secreted. [provided by RefSeq, Dec 2012] (NCBI Entrez Gene Database, 9636)

Link: http://www.ncbi.nlm.nih.gov/gene/9636
Set type: interacting protein
Association: protein-protein associations from low-throughput or high-throughput protein-protein interaction data
Measurement: association by data aggregation

Genes (189):
LMNA, ALDOA, KPNB1, SMAD4, ACTA1, USP18, ELF3, G3BP1, PFN1, KPNA3, VCP, PLOD1, FUBP3, ACLY, UBA52, IFIT1, OGDH, HNRNPK, EEF1A2, ERCC2, FUT4, CBX4, PALLD, HSPA8, ACOT8,
RPL24, AAAS, LDHA, FLNB, RPS27A, UBA1, WDR1, PKM, NACA, UTP4, DDX42, TOP2A, UBE2E1, GSTP1, SIN3A, PIN1, PRDX6, MEPCE, CCT3, EIF4G1, IQGAP1, IFIT2, CHD1, ATP5F1B, PLS3,
UBE2L6, RGS3, PHGDH, PLOD3, CCT4, GANAB, ANXA2, HSP90AA1, CLTC, BAG3, GPI, TXNRD1, TARS1, MX1, PLEC, HSP90AB1, UBE2N, GSR, RAN, EZR, PGD, ATXN2, WARS1, TMOD3, GBP1,
DNAJB1, CCT2, ARID5B, SFN, EEF2, CALD1, FARS2, UBE2E2, DDB2, PPM1B, CLK1, UBB, EPPK1, NFIX, IFIT3, WDR33, PRDX1, YTHDF3, KPNA4, LGMN, TRIM25, CTNNB1, ZNF281, CLIC1, ATIC,
FAM120C, SF3B4, DSTN, USP21, HERC5, ANXA3, NUP43, QTRT2, TAGLN, SERPINB5, MYOF, YTHDC1, UGP2, KPNA2, KPNA1, PYM1, MYH9, STK38, RBBP4, RIGI, RACK1, HSPB1, ABCF2, PLS1, UBC,
TAF2, HSPA4, VIM, DNAJB4, AHNAK, GAPDH, SEPTIN2, PAFAH1B1, ZNF318, FLNA, PPP1R10, ATP5F1A, NEDD4, ZC3H15, IRF3, PTBP1, FASN, LMAN2, MSN, IFIT5, STAT1, HELZ2, RBM15B, TKT, UBE2D3,
XRCC5, UBAP2L, DYRK1A, ANXA5, ZC3HAV1, PCNA, HSPD1, SNRNP200, ACTN1, HNRNPA2B1, SERBP1, EEF1G, MAP4, ACTN4, CCNL1, HNRNPL, XRCC6, HSPA1B, CSNK2A1, PSMA7, GDI2, RPL27A, ELAVL1, SF3A2, CFL1,
LAP3, EIF2AK2, ENO1, PGK1, UBA7, ATXN2L, KPNA5, RDH11, IFNB1, SENP1, DDX17, HNRNPU, CHMP5, DEPDC7
